cerebral cortex radially oriented cell migration
Gallus gallus, Gene Ontology annotations

The migration of cells in the developing cerebral cortex in which cells move from the ventricular and/or subventricular zone toward the surface of the brain.

Identifier: GO:0021799
Parent terms: is a cerebral cortex cell migration
Child terms with annotated genes: cerebral cortex radial glia-guided migration (8)
Aspect: biological process
Evidence codes: IEA electronic annotation

Genes annotated directly (2):
- DISC1 (disrupted in schizophrenia 1): involved in, IEA
- DIXDC1 (DIX domain containing 1): involved in, IEA

Further genes annotated to more specific terms (8):
LAMB1, SUN1, ZMIZ1, ADGRG1, DAB2IP, SRGAP2, RELN, SUN2
